Organism: Arabidopsis thaliana
Source: Gene Ontology annotations
Aspect: biological process
Evidence codes: IEA electronic annotation

Genes annotated directly (1):
- AT3G25400 (dCTP pyrophosphatase-like protein): involved in, IEA

GO term: DNA protection
Any process in which DNA is protected from damage by, for example, oxidative stress.
Identifier: GO:0042262
Parent terms: is a DNA metabolic process; is a cellular response to stress
